Structure: adult olfactory receptor neuron Or65
Species: Drosophila melanogaster
Database: Alliance of Genome Resources curated wild-type expression
Description: Adult olfactory receptor neuron (ORN) that expresses Or65a, Or65b and Or65c (Benton et al., 2025). Its dendrite transduces signals from an antennal trichoid sensillum at4 (Couto et al., 2005; Grabe et al., 2016) that houses three neurons (Gonzales et al., 2021). It responds to the male pheromone cis-vaccenyl acetate (cVA) (van der Goes et al., 2007). Its axon innervates antennal lobe glomerulus DL3, bilaterally (Benton et al., 2025). It expresses sNPF (Carlsson et al., 2010). It develops from an Nba precursor (Benton et al., 2025). There around 20-40 of these cells on each side (Grabe et al., 2016; Benton et al., 2025).
Identifier: FBbt:00067011
Synonyms: adult ORN Or65; odorant receptor neuron Or65; ORN (Or65a/b/c); ORN at4B; ORN at4Y; ORN_DL3
Parent terms: is a sNPF neuron; is a antennal olfactory receptor neuron of trichoid sensillum; is a bilateral antennal lobe receptor neuron; is a adult neurosecretory neuron; is a adult peptidergic neuron; is a adult pheromone-sensing neuron

Genes expressed here (3):
- Or65a (Odorant receptor 65a): (adult stage, in situ reporter) PMID:37782557; (adult stage, in situ reporter) PMID:33139893; 3 more
- Or65b (Odorant receptor 65b): (adult stage, in situ reporter) PMID:16139208; (adult stage, RNA in situ) PMID:16139208
- Or65c (Odorant receptor 65c): (adult stage, in situ reporter); (adult stage, in situ reporter) PMID:16139208; 1 more
